Organism: Mus musculus
Source: miEAA, MNDR mature

microRNAs (1):
mmu-miR-21a-5p

microRNA set: inflammatory bowel disease
